GOBP_CELL_SURFACE_RECEPTOR_PROTEIN_TYROSINE_KINASE_SIGNALING_PATHWAY
Mus musculus, MSigDB 2026.2.Mm, GO biological process

cell surface receptor protein tyrosine kinase signaling pathway

Exact source: GO:0007169

Members (691):
A1bg Abcb1a Abcb1b Abcg2 Abl1 Abl2 Acp4 Adam17 Adamts12 Adamts3 Adgra2 Adgre4 Adgrg1 Adipoq Adipor1 Adora1 Adra2a Adra2b Adra2c Adrm1 Afap1l2 Agr2 Agt Agtr2 Ahi1
Ahsg Akt1 Akt1s1 Akt2 Akt3 Alk Alkal1 Alkal2 Angpt1 Angpt2 Angpt4 Angptl1 Ankrd26 Anks1 Anks1b Antxr1 Apc Apln Apod Apoe Appl1 Ar Areg Arf4 Arid5b
Artn Atf4 Atp1a3 Atp6v0a2 Atp6v0b Atp6v0c Atp6v0d1 Atp6v0e Atp6v1a Atp6v1c1 Atp6v1d Atp6v1f Atp6v1g1 Atp6v1h Atxn1 Atxn7 Axl Bcar1 Bcar3 Bcr Bdnf Bex1 Blk Blnk Blvra
Blvrb Bmp2 Bmp4 Bmp5 Braf Btc C1qtnf12 C2cd5 Cadm1 Cadm4 Caml Caps2 Casp3 Cass4 Cav2 Cbl Cblb Cblc Ccbe1 Ccdc88a Ccl2 Ccn2 Cd2ap Cd59a Cd63
Cdcp1 Cdh13 Cdh3 Cdk5r1 Ceacam1 Ceacam2 Cep57 Chmp6 Chn1 Chrd Chrna3 Churc1 Cilp Clasp2 Clec14a Clnk Cnmd Cnot9 Col1a1 Col4a1 Col4a2 Col4a3 Col4a5 Col4a6 Col6a1
Cpne3 Creb3l1 Crk Crkl Csf1 Csf1r Cspg4 Csrnp1 Csrp3 Ctnnb1 Ctsd Cul5 Cul7 Cyfip1 Cyfip2 Dab2ip Dbx2 Dcn Ddit3 Ddit4 Ddr1 Ddr2 Dgkd Dgkq Diaph1
Diaph2 Dll1 Dnai1 Dok1 Dok2 Dok4 Dok5 Dstyk Dusp3 Efemp1 Efna1 Efna2 Efna3 Efna4 Efna5 Efnb1 Efnb2 Efnb3 Efs Egf Egfr Eif2ak3 Eif4ebp1 Eif4ebp2 Emilin1
Enpp1 Epgn Epha1 Epha10 Epha2 Epha3 Epha4 Epha5 Epha6 Epha7 Epha8 Ephb1 Ephb2 Ephb3 Ephb4 Ephb6 Epn2 Erbb2 Erbb3 Erbb4 Ercc1 Ercc2 Ereg Erfe Errfi1
Esm1 Esr1 Esr2 Ext1 F3 F7 Fam20c Fam222a Fam83a Fam83b Fasl Fat4 Fbxw7 Fbxw8 Fer Ffar3 Fgf1 Fgf10 Fgf15 Fgf16 Fgf17 Fgf18 Fgf2 Fgf20 Fgf21
Fgf22 Fgf23 Fgf3 Fgf4 Fgf5 Fgf6 Fgf7 Fgf8 Fgf9 Fgfbp1 Fgfbp3 Fgfr1 Fgfr2 Fgfr3 Fgfr4 Fgfrl1 Fgr Flrt1 Flrt2 Flrt3 Flt1 Flt3 Flt4 Foxc1 Foxc2
Foxo1 Foxo4 Frk Frs2 Frs3 Fshr Fstl4 Fut7 Fyn Fzd4 Gab1 Gab2 Gabpa Garem1 Gdf15 Gdnf Gfra1 Gfra2 Gfra3 Gfra4 Gfral Gh Ghr Ghrhr Ghsr
Gigyf1 Gigyf2 Git1 Gkap1 Glrx Gp6 Gpc1 Gper1 Gpld1 Gpr21 Gprc5a Grb10 Grb14 Grb2 Grem1 Gsk3a Gsk3b Hap1 Hbegf Hck Hdac6 Hgf Hgs Hhex Hhip
Hif1a Hif1an Hip1 Hip1r Hmga1 Hras Hrg Hspa12b Hspb1 Ide Ift20 Ift80 Ift88 Igf1 Igf1r Igf2 Igfbp1 Igfbp2 Igfbp3 Igfbp4 Igfbp5 Igfbp6 Il12a Il12b Il1b
Il1r1 Inpp5k Inppl1 Ins1 Ins2 Insr Insrr Iqgap1 Irs1 Irs2 Irs3 Irs4 Itga1 Itga5 Itgb1 Itgb3 Jak1 Jak2 Jak3 Jcad Kank1 Kdr Kif16b Kit Kl
Klb Kras Lat Lck Lcp2 Lep Leprot Lgmn Lmbrd1 Lmtk2 Lonp1 Lox Lrig2 Lrit3 Lrp1 Ltk Lyn Macc1 Map2k1 Map2k2 Map2k4 Map2k5 Mapk1 Mapk14 Mapk3
Mapk8 Mapkap1 Mapkapk2 Marcks Mbd5 Mcemp1 Mdga2 Mertk Met Mfn2 Mir143 Mir494 Mir875 Mmp14 Mmp9 Mmrn2 Mst1r Mstn Mt3 Mtcl2 Mtor Muc20 Mup1 Mup11 Mup2
Mup3 Mup4 Mup5 Musk Mvb12a Mvb12b Mvp Myo1c Myo1e Myoc Myocd Myof Myorg Mzb1 Nck1 Nck2 Ncl Ncoa5 Ndel1 Ndn Ndrg4 Ndst1 Nedd4 Nedd9 Neu3
Nfatc4 Ngef Ngf Ngfr Nherf1 Nkx3-1 Nog Notch1 Nppa Npr2 Nptn Nr1h4 Nr2f2 Nr4a3 Nrg1 Nrg2 Nrg3 Nrg4 Nrp1 Nrp2 Nrtn Nrxn1 Ntf3 Ntf5 Ntrk1
Ntrk2 Ntrk3 Nucb2 Nucks1 Nup62 Nus1 Obp2a Ogt Opa1 Osbpl8 Pak1 Pdap1 Pdcd6 Pde3b Pde6g Pde6h Pdgfa Pdgfb Pdgfc Pdgfd Pdgfra Pdgfrb Pdgfrl Pdk2 Pdk4
Pdpk1 Pgf Phf14 Phip Pid1 Pigr Pik3ca Pik3cb Pik3cd Pik3r1 Pik3r2 Pik3r3 Pip4k2a Pip4k2b Pip4k2c Plat Plau Plaur Plcb1 Plce1 Plcg1 Plekha1 Pou1f1 Ppp2r5b Ppp2r5d
Prdm14 Prickle1 Prkaa1 Prkca Prkcb Prkcd Prkcq Prkcz Prkd1 Prkd2 Prlr Prox1 Psen1 Psen2 Pspn Pten Ptgir Ptk2 Ptk2b Ptk6 Ptp4a3 Ptpn1 Ptpn11 Ptpn12 Ptpn2
Ptpra Ptpre Ptprf Ptprj Ptprr Ptprt Pxn Rab14 Rab7 Rabgef1 Rac1 Raf1 Rala Ralb Rapgef1 Rapgef2 Rarres2 Rasa1 Rbm4 Rbpj Rbx1 Rela Ret Rgs14 Rhbdf1
Rhbdf2 Rhod Rhoq Rnf115 Rnf126 Rnf7 Robo1 Ror2 Ros1 Rpe65 Rps6kb1 Rps6kb2 Rtn4 Runx2 Ryk Samd10 Samd12 Schip1 Sema6a Serpina12 Sesn3 Sgpl1 Sh2b1 Sh2b2 Sh2b3
Sh2d3c Sh2d6 Sh3gl2 Sh3glb1 Sh3tc2 Shc1 Shc2 Shc3 Shc4 Shcbp1 Shisa2 Shkbp1 Sik2 Sipa1l1 Sirt1 Slc27a4 Slc2a4 Slc2a8 Slc30a10 Slc31a1 Slc39a14 Slc9a6 Smarcc1 Smoc2 Smpd3
Snca Snx5 Socs1 Socs2 Socs3 Socs4 Socs5 Socs7 Sorbs1 Sorl1 Sort1 Sos1 Sos2 Sox9 Spg21 Spry1 Spry2 Spry4 Src Srebf1 Srms Srsf3 Ss18 Stap1 Stat3
Stat5a Stat5b Stat6 Stmn1 Ston1 Stxbp4 Sulf1 Sulf2 Svep1 Syk Tbx2 Tcf4 Tcf7l2 Tek Tfap2a Tgfa Tgfb1 Thbs1 Tiam1 Tie1 Tiparp Tmem108 Tmem204 Tnf Tns2
Tom1l1 Tradd Trib3 Trim71 Trim72 Tsc2 Tsg101 Tspan32 Tspan9 Txnip Tyk2 Tyro3 Ubash3b Ucn2 Ulk1 Vegfa Vegfb Vegfc Vegfd Vil1 Vps13a Vps25 Vtn Vwa2 Wasf1
Wdr54 Wnt1 Wnt4 Wnt5a Xbp1 Yes1 Zbtb7b Zdhhc17 Zfand2b Zfand5 Zfp106 Zfp592 Zfp950 Zfyve27 Zfyve28 Zgpat
